Organism: Homo sapiens
Source: miEAA, KEGG mature (part 2 of 2)

microRNAs, continued:
hsa-miR-4724-5p hsa-miR-4725-3p hsa-miR-4726-3p hsa-miR-4728-5p hsa-miR-4729 hsa-miR-4731-3p hsa-miR-4731-5p hsa-miR-4732-3p hsa-miR-4732-5p hsa-miR-4733-3p hsa-miR-4735-3p hsa-miR-4735-5p hsa-miR-4736 hsa-miR-4737 hsa-miR-4738-3p hsa-miR-4739 hsa-miR-4740-3p hsa-miR-4742-5p hsa-miR-4745-3p hsa-miR-4746-3p hsa-miR-4746-5p hsa-miR-4747-3p hsa-miR-4747-5p hsa-miR-4748 hsa-miR-4750-3p
hsa-miR-4753-3p hsa-miR-4753-5p hsa-miR-4755-3p hsa-miR-4755-5p hsa-miR-4756-3p hsa-miR-4756-5p hsa-miR-4757-5p hsa-miR-4758-3p hsa-miR-4759 hsa-miR-4760-5p hsa-miR-4761-3p hsa-miR-4762-3p hsa-miR-4762-5p hsa-miR-4763-3p hsa-miR-4764-3p hsa-miR-4764-5p hsa-miR-4765 hsa-miR-4766-3p hsa-miR-4767 hsa-miR-4768-3p hsa-miR-4768-5p hsa-miR-4769-3p hsa-miR-4769-5p hsa-miR-4770 hsa-miR-4772-3p
hsa-miR-4773 hsa-miR-4775 hsa-miR-4776-3p hsa-miR-4776-5p hsa-miR-4777-5p hsa-miR-4778-3p hsa-miR-4778-5p hsa-miR-4779 hsa-miR-4780 hsa-miR-4781-3p hsa-miR-4782-5p hsa-miR-4783-3p hsa-miR-4783-5p hsa-miR-4784 hsa-miR-4786-3p hsa-miR-4786-5p hsa-miR-4789-3p hsa-miR-4789-5p hsa-miR-4791 hsa-miR-4793-3p hsa-miR-4795-3p hsa-miR-4795-5p hsa-miR-4796-3p hsa-miR-4797-3p hsa-miR-4797-5p
hsa-miR-4799-3p hsa-miR-4799-5p hsa-miR-4801 hsa-miR-4802-5p hsa-miR-4803 hsa-miR-4804-3p hsa-miR-483-3p hsa-miR-484 hsa-miR-485-3p hsa-miR-485-5p hsa-miR-486-3p hsa-miR-486-5p hsa-miR-487a-5p hsa-miR-487b-3p hsa-miR-487b-5p hsa-miR-488-3p hsa-miR-488-5p hsa-miR-489-3p hsa-miR-490-3p hsa-miR-490-5p hsa-miR-491-3p hsa-miR-491-5p hsa-miR-493-3p hsa-miR-493-5p hsa-miR-494-3p
hsa-miR-495-3p hsa-miR-495-5p hsa-miR-497-3p hsa-miR-497-5p hsa-miR-498-5p hsa-miR-499a-3p hsa-miR-499a-5p hsa-miR-499b-3p hsa-miR-5000-3p hsa-miR-5001-3p hsa-miR-5001-5p hsa-miR-5002-3p hsa-miR-5002-5p hsa-miR-5003-3p hsa-miR-5003-5p hsa-miR-5004-3p hsa-miR-5006-3p hsa-miR-5006-5p hsa-miR-5007-3p hsa-miR-5008-5p hsa-miR-5009-3p hsa-miR-5009-5p hsa-miR-500a-3p hsa-miR-500a-5p hsa-miR-500b-3p
hsa-miR-500b-5p hsa-miR-501-5p hsa-miR-5010-3p hsa-miR-5010-5p hsa-miR-5011-3p hsa-miR-5011-5p hsa-miR-503-3p hsa-miR-503-5p hsa-miR-504-3p hsa-miR-504-5p hsa-miR-505-3p hsa-miR-505-5p hsa-miR-506-3p hsa-miR-506-5p hsa-miR-507 hsa-miR-508-5p hsa-miR-5087 hsa-miR-5088-3p hsa-miR-5089-3p hsa-miR-5089-5p hsa-miR-509-3-5p hsa-miR-509-3p hsa-miR-509-5p hsa-miR-5090 hsa-miR-5093
hsa-miR-5094 hsa-miR-510-3p hsa-miR-510-5p hsa-miR-5100 hsa-miR-511-3p hsa-miR-512-3p hsa-miR-512-5p hsa-miR-513a-3p hsa-miR-513a-5p hsa-miR-513c-3p hsa-miR-513c-5p hsa-miR-514b-5p hsa-miR-515-5p hsa-miR-516a-3p hsa-miR-516a-5p hsa-miR-516b-3p hsa-miR-516b-5p hsa-miR-517-5p hsa-miR-5186 hsa-miR-5187-3p hsa-miR-5187-5p hsa-miR-5189-3p hsa-miR-5189-5p hsa-miR-518a-5p hsa-miR-518c-5p
hsa-miR-518d-5p hsa-miR-518e-5p hsa-miR-518f-5p hsa-miR-5190 hsa-miR-5192 hsa-miR-5193 hsa-miR-5194 hsa-miR-5195-3p hsa-miR-5196-5p hsa-miR-5197-3p hsa-miR-5197-5p hsa-miR-519a-3p hsa-miR-519a-5p hsa-miR-519b-3p hsa-miR-519b-5p hsa-miR-519c-3p hsa-miR-519c-5p hsa-miR-519d-3p hsa-miR-519d-5p hsa-miR-519e-5p hsa-miR-520a-3p hsa-miR-520b-3p hsa-miR-520c-3p hsa-miR-520c-5p hsa-miR-520d-3p
hsa-miR-520e-3p hsa-miR-520g-3p hsa-miR-520g-5p hsa-miR-520h hsa-miR-522-3p hsa-miR-522-5p hsa-miR-523-5p hsa-miR-524-3p hsa-miR-525-3p hsa-miR-526a-5p hsa-miR-526b-3p hsa-miR-526b-5p hsa-miR-527 hsa-miR-532-3p hsa-miR-532-5p hsa-miR-539-3p hsa-miR-539-5p hsa-miR-541-3p hsa-miR-541-5p hsa-miR-542-3p hsa-miR-542-5p hsa-miR-544a hsa-miR-544b hsa-miR-545-3p hsa-miR-545-5p
hsa-miR-548a-3p hsa-miR-548a-5p hsa-miR-548aa hsa-miR-548ab hsa-miR-548ac hsa-miR-548ad-5p hsa-miR-548ae-3p hsa-miR-548ae-5p hsa-miR-548ag hsa-miR-548ah-3p hsa-miR-548ah-5p hsa-miR-548ai hsa-miR-548aj-3p hsa-miR-548aj-5p hsa-miR-548ak hsa-miR-548al hsa-miR-548am-3p hsa-miR-548am-5p hsa-miR-548an hsa-miR-548ao-3p hsa-miR-548ap-3p hsa-miR-548ap-5p hsa-miR-548aq-3p hsa-miR-548aq-5p hsa-miR-548ar-3p
hsa-miR-548ar-5p hsa-miR-548as-3p hsa-miR-548as-5p hsa-miR-548at-3p hsa-miR-548at-5p hsa-miR-548au-3p hsa-miR-548au-5p hsa-miR-548av-3p hsa-miR-548av-5p hsa-miR-548aw hsa-miR-548ay-3p hsa-miR-548ay-5p hsa-miR-548az-3p hsa-miR-548az-5p hsa-miR-548b-3p hsa-miR-548b-5p hsa-miR-548ba hsa-miR-548bb-3p hsa-miR-548bb-5p hsa-miR-548c-3p hsa-miR-548c-5p hsa-miR-548d-3p hsa-miR-548d-5p hsa-miR-548e-3p hsa-miR-548e-5p
hsa-miR-548f-3p hsa-miR-548f-5p hsa-miR-548g-3p hsa-miR-548g-5p hsa-miR-548h-3p hsa-miR-548h-5p hsa-miR-548i hsa-miR-548j-3p hsa-miR-548j-5p hsa-miR-548k hsa-miR-548l hsa-miR-548m hsa-miR-548n hsa-miR-548o-3p hsa-miR-548o-5p hsa-miR-548p hsa-miR-548s hsa-miR-548t-3p hsa-miR-548t-5p hsa-miR-548u hsa-miR-548v hsa-miR-548w hsa-miR-548x-3p hsa-miR-548x-5p hsa-miR-548y
hsa-miR-548z hsa-miR-549a-3p hsa-miR-550a-3-5p hsa-miR-550a-3p hsa-miR-550a-5p hsa-miR-550b-2-5p hsa-miR-550b-3p hsa-miR-551b-5p hsa-miR-552-3p hsa-miR-553 hsa-miR-554 hsa-miR-555 hsa-miR-556-5p hsa-miR-557 hsa-miR-5572 hsa-miR-5579-3p hsa-miR-558 hsa-miR-5580-3p hsa-miR-5580-5p hsa-miR-5581-3p hsa-miR-5581-5p hsa-miR-5582-3p hsa-miR-5582-5p hsa-miR-5583-3p hsa-miR-5583-5p
hsa-miR-5584-5p hsa-miR-5585-3p hsa-miR-5586-3p hsa-miR-5587-3p hsa-miR-5587-5p hsa-miR-5588-3p hsa-miR-5588-5p hsa-miR-5589-3p hsa-miR-5589-5p hsa-miR-559 hsa-miR-5590-3p hsa-miR-5590-5p hsa-miR-5591-3p hsa-miR-5591-5p hsa-miR-561-3p hsa-miR-562 hsa-miR-563 hsa-miR-564 hsa-miR-568 hsa-miR-5680 hsa-miR-5681a hsa-miR-5682 hsa-miR-5683 hsa-miR-5684 hsa-miR-5685
hsa-miR-5688 hsa-miR-569 hsa-miR-5690 hsa-miR-5692a hsa-miR-5692b hsa-miR-5692c hsa-miR-5693 hsa-miR-5696 hsa-miR-5697 hsa-miR-5698 hsa-miR-5699-3p hsa-miR-5699-5p hsa-miR-570-3p hsa-miR-570-5p hsa-miR-5700 hsa-miR-5701 hsa-miR-5702 hsa-miR-5703 hsa-miR-5704 hsa-miR-5706 hsa-miR-572 hsa-miR-573 hsa-miR-574-3p hsa-miR-574-5p hsa-miR-576-3p
hsa-miR-576-5p hsa-miR-577 hsa-miR-578 hsa-miR-5787 hsa-miR-579-3p hsa-miR-580-3p hsa-miR-581 hsa-miR-582-3p hsa-miR-582-5p hsa-miR-583 hsa-miR-584-5p hsa-miR-586 hsa-miR-587 hsa-miR-588 hsa-miR-589-3p hsa-miR-589-5p hsa-miR-590-3p hsa-miR-590-5p hsa-miR-591 hsa-miR-593-3p hsa-miR-593-5p hsa-miR-595 hsa-miR-597-3p hsa-miR-598-3p hsa-miR-599
hsa-miR-600 hsa-miR-601 hsa-miR-602 hsa-miR-603 hsa-miR-605-3p hsa-miR-605-5p hsa-miR-606 hsa-miR-6068 hsa-miR-6069 hsa-miR-607 hsa-miR-6072 hsa-miR-6074 hsa-miR-6077 hsa-miR-6079 hsa-miR-608 hsa-miR-6081 hsa-miR-6083 hsa-miR-6085 hsa-miR-6086 hsa-miR-6088 hsa-miR-6089 hsa-miR-6090 hsa-miR-610 hsa-miR-612 hsa-miR-6124
hsa-miR-6127 hsa-miR-6129 hsa-miR-613 hsa-miR-6130 hsa-miR-6132 hsa-miR-6133 hsa-miR-6134 hsa-miR-615-3p hsa-miR-616-3p hsa-miR-616-5p hsa-miR-6165 hsa-miR-618 hsa-miR-619-3p hsa-miR-619-5p hsa-miR-620 hsa-miR-621 hsa-miR-622 hsa-miR-623 hsa-miR-624-3p hsa-miR-624-5p hsa-miR-625-5p hsa-miR-626 hsa-miR-627-3p hsa-miR-629-3p hsa-miR-629-5p
hsa-miR-630 hsa-miR-631 hsa-miR-632 hsa-miR-633 hsa-miR-634 hsa-miR-636 hsa-miR-637 hsa-miR-638 hsa-miR-640 hsa-miR-641 hsa-miR-642a-5p hsa-miR-644a hsa-miR-646 hsa-miR-648 hsa-miR-6499-3p hsa-miR-650 hsa-miR-6500-3p hsa-miR-6500-5p hsa-miR-6501-3p hsa-miR-6501-5p hsa-miR-6502-3p hsa-miR-6504-3p hsa-miR-6505-5p hsa-miR-6506-5p hsa-miR-6507-3p
hsa-miR-6507-5p hsa-miR-6509-3p hsa-miR-6509-5p hsa-miR-651-3p hsa-miR-651-5p hsa-miR-6510-3p hsa-miR-6510-5p hsa-miR-6511a-3p hsa-miR-6511a-5p hsa-miR-6511b-3p hsa-miR-6511b-5p hsa-miR-6512-3p hsa-miR-6513-3p hsa-miR-6513-5p hsa-miR-6514-3p hsa-miR-6515-3p hsa-miR-6515-5p hsa-miR-6516-3p hsa-miR-6516-5p hsa-miR-652-3p hsa-miR-653-3p hsa-miR-653-5p hsa-miR-654-5p hsa-miR-655-3p hsa-miR-655-5p
hsa-miR-656-3p hsa-miR-658 hsa-miR-659-5p hsa-miR-660-3p hsa-miR-660-5p hsa-miR-661 hsa-miR-663a hsa-miR-663b hsa-miR-664a-3p hsa-miR-664b-3p hsa-miR-665 hsa-miR-668-3p hsa-miR-670-3p hsa-miR-670-5p hsa-miR-671-5p hsa-miR-6715a-3p hsa-miR-6715b-3p hsa-miR-6715b-5p hsa-miR-6719-3p hsa-miR-6720-5p hsa-miR-6721-5p hsa-miR-6722-3p hsa-miR-6726-5p hsa-miR-6727-3p hsa-miR-6727-5p
hsa-miR-6728-3p hsa-miR-6728-5p hsa-miR-6729-5p hsa-miR-6730-3p hsa-miR-6730-5p hsa-miR-6731-3p hsa-miR-6731-5p hsa-miR-6732-3p hsa-miR-6732-5p hsa-miR-6733-5p hsa-miR-6734-5p hsa-miR-6735-3p hsa-miR-6736-3p hsa-miR-6736-5p hsa-miR-6737-5p hsa-miR-6738-3p hsa-miR-6738-5p hsa-miR-6739-5p hsa-miR-6740-5p hsa-miR-6742-3p hsa-miR-6742-5p hsa-miR-6743-5p hsa-miR-6744-3p hsa-miR-6744-5p hsa-miR-6745
hsa-miR-6746-5p hsa-miR-6747-3p hsa-miR-6747-5p hsa-miR-6748-3p hsa-miR-6748-5p hsa-miR-6749-3p hsa-miR-675-3p hsa-miR-675-5p hsa-miR-6750-5p hsa-miR-6751-3p hsa-miR-6751-5p hsa-miR-6752-5p hsa-miR-6753-5p hsa-miR-6754-5p hsa-miR-6755-5p hsa-miR-6756-3p hsa-miR-6756-5p hsa-miR-6757-3p hsa-miR-6758-3p hsa-miR-6758-5p hsa-miR-676-5p hsa-miR-6760-5p hsa-miR-6761-5p hsa-miR-6763-5p hsa-miR-6764-3p
hsa-miR-6764-5p hsa-miR-6765-3p hsa-miR-6765-5p hsa-miR-6766-5p hsa-miR-6768-3p hsa-miR-6768-5p hsa-miR-6769a-3p hsa-miR-6769a-5p hsa-miR-6769b-3p hsa-miR-6769b-5p hsa-miR-6770-5p hsa-miR-6771-3p hsa-miR-6771-5p hsa-miR-6772-3p hsa-miR-6772-5p hsa-miR-6773-3p hsa-miR-6775-3p hsa-miR-6775-5p hsa-miR-6776-5p hsa-miR-6777-3p hsa-miR-6778-3p hsa-miR-6778-5p hsa-miR-6779-5p hsa-miR-6780a-3p hsa-miR-6780a-5p
hsa-miR-6780b-5p hsa-miR-6781-3p hsa-miR-6783-3p hsa-miR-6783-5p hsa-miR-6784-3p hsa-miR-6785-3p hsa-miR-6785-5p hsa-miR-6787-3p hsa-miR-6788-5p hsa-miR-6789-3p hsa-miR-6790-3p hsa-miR-6790-5p hsa-miR-6791-3p hsa-miR-6792-3p hsa-miR-6792-5p hsa-miR-6793-3p hsa-miR-6794-3p hsa-miR-6794-5p hsa-miR-6795-3p hsa-miR-6795-5p hsa-miR-6796-3p hsa-miR-6796-5p hsa-miR-6797-5p hsa-miR-6798-5p hsa-miR-6799-5p
hsa-miR-6800-3p hsa-miR-6801-5p hsa-miR-6802-3p hsa-miR-6803-5p hsa-miR-6804-3p hsa-miR-6804-5p hsa-miR-6805-5p hsa-miR-6806-3p hsa-miR-6806-5p hsa-miR-6807-3p hsa-miR-6807-5p hsa-miR-6808-5p hsa-miR-6809-3p hsa-miR-6809-5p hsa-miR-6811-3p hsa-miR-6811-5p hsa-miR-6812-5p hsa-miR-6813-5p hsa-miR-6814-3p hsa-miR-6814-5p hsa-miR-6815-5p hsa-miR-6816-3p hsa-miR-6816-5p hsa-miR-6817-3p hsa-miR-6817-5p
hsa-miR-6818-5p hsa-miR-6819-3p hsa-miR-6819-5p hsa-miR-6820-5p hsa-miR-6821-3p hsa-miR-6822-3p hsa-miR-6822-5p hsa-miR-6823-3p hsa-miR-6823-5p hsa-miR-6824-3p hsa-miR-6825-5p hsa-miR-6826-3p hsa-miR-6826-5p hsa-miR-6827-3p hsa-miR-6827-5p hsa-miR-6828-5p hsa-miR-6829-3p hsa-miR-6830-5p hsa-miR-6831-5p hsa-miR-6832-3p hsa-miR-6832-5p hsa-miR-6833-3p hsa-miR-6833-5p hsa-miR-6834-5p hsa-miR-6836-3p
hsa-miR-6836-5p hsa-miR-6837-5p hsa-miR-6838-3p hsa-miR-6838-5p hsa-miR-6839-3p hsa-miR-6840-3p hsa-miR-6843-3p hsa-miR-6844 hsa-miR-6845-3p hsa-miR-6847-3p hsa-miR-6847-5p hsa-miR-6848-3p hsa-miR-6849-3p hsa-miR-6849-5p hsa-miR-6851-5p hsa-miR-6852-5p hsa-miR-6854-5p hsa-miR-6855-3p hsa-miR-6855-5p hsa-miR-6856-5p hsa-miR-6857-3p hsa-miR-6858-3p hsa-miR-6858-5p hsa-miR-6859-5p hsa-miR-6860
hsa-miR-6862-3p hsa-miR-6862-5p hsa-miR-6864-3p hsa-miR-6864-5p hsa-miR-6865-3p hsa-miR-6865-5p hsa-miR-6866-3p hsa-miR-6867-3p hsa-miR-6867-5p hsa-miR-6868-3p hsa-miR-6868-5p hsa-miR-6869-5p hsa-miR-6870-3p hsa-miR-6870-5p hsa-miR-6871-3p hsa-miR-6871-5p hsa-miR-6872-3p hsa-miR-6872-5p hsa-miR-6873-3p hsa-miR-6873-5p hsa-miR-6874-3p hsa-miR-6874-5p hsa-miR-6875-3p hsa-miR-6875-5p hsa-miR-6876-3p
hsa-miR-6877-3p hsa-miR-6878-5p hsa-miR-6879-5p hsa-miR-6880-5p hsa-miR-6881-3p hsa-miR-6882-5p hsa-miR-6883-5p hsa-miR-6884-3p hsa-miR-6884-5p hsa-miR-6885-3p hsa-miR-6886-5p hsa-miR-6887-3p hsa-miR-6887-5p hsa-miR-6888-3p hsa-miR-6889-3p hsa-miR-6890-3p hsa-miR-6891-3p hsa-miR-6891-5p hsa-miR-6892-3p hsa-miR-6892-5p hsa-miR-6893-5p hsa-miR-6894-5p hsa-miR-7-1-3p hsa-miR-7-2-3p hsa-miR-7-5p
hsa-miR-708-5p hsa-miR-7106-5p hsa-miR-7107-5p hsa-miR-7108-5p hsa-miR-7109-3p hsa-miR-7109-5p hsa-miR-7110-3p hsa-miR-7111-3p hsa-miR-7111-5p hsa-miR-7112-3p hsa-miR-7113-3p hsa-miR-7113-5p hsa-miR-7114-3p hsa-miR-7114-5p hsa-miR-7150 hsa-miR-7151-3p hsa-miR-7152-3p hsa-miR-7152-5p hsa-miR-7153-5p hsa-miR-7154-3p hsa-miR-7154-5p hsa-miR-7155-3p hsa-miR-7155-5p hsa-miR-7157-5p hsa-miR-7158-3p
hsa-miR-7158-5p hsa-miR-7159-3p hsa-miR-7159-5p hsa-miR-7160-5p hsa-miR-7161-3p hsa-miR-7161-5p hsa-miR-7162-3p hsa-miR-7162-5p hsa-miR-744-3p hsa-miR-744-5p hsa-miR-7515 hsa-miR-758-5p hsa-miR-759 hsa-miR-760 hsa-miR-762 hsa-miR-764 hsa-miR-765 hsa-miR-766-3p hsa-miR-766-5p hsa-miR-767-5p hsa-miR-769-3p hsa-miR-769-5p hsa-miR-770-5p hsa-miR-7702 hsa-miR-7703
hsa-miR-7705 hsa-miR-7706 hsa-miR-7843-3p hsa-miR-7845-5p hsa-miR-7847-3p hsa-miR-7849-3p hsa-miR-7850-5p hsa-miR-7852-3p hsa-miR-7853-5p hsa-miR-7854-3p hsa-miR-7856-5p hsa-miR-7973 hsa-miR-7974 hsa-miR-7977 hsa-miR-802 hsa-miR-8052 hsa-miR-8054 hsa-miR-8055 hsa-miR-8057 hsa-miR-8058 hsa-miR-8059 hsa-miR-8060 hsa-miR-8061 hsa-miR-8062 hsa-miR-8063
hsa-miR-8064 hsa-miR-8066 hsa-miR-8068 hsa-miR-8069 hsa-miR-8070 hsa-miR-8071 hsa-miR-8073 hsa-miR-8074 hsa-miR-8075 hsa-miR-8076 hsa-miR-8079 hsa-miR-8080 hsa-miR-8081 hsa-miR-8082 hsa-miR-8083 hsa-miR-8085 hsa-miR-8087 hsa-miR-8089 hsa-miR-8485 hsa-miR-873-3p hsa-miR-873-5p hsa-miR-875-3p hsa-miR-875-5p hsa-miR-876-3p hsa-miR-877-3p
hsa-miR-877-5p hsa-miR-885-3p hsa-miR-885-5p hsa-miR-887-5p hsa-miR-888-3p hsa-miR-888-5p hsa-miR-889-3p hsa-miR-889-5p hsa-miR-890 hsa-miR-891a-3p hsa-miR-891b hsa-miR-892a hsa-miR-892b hsa-miR-892c-3p hsa-miR-9-3p hsa-miR-9-5p hsa-miR-920 hsa-miR-922 hsa-miR-92a-1-5p hsa-miR-92a-2-5p hsa-miR-92a-3p hsa-miR-92b-3p hsa-miR-93-3p hsa-miR-93-5p hsa-miR-933
hsa-miR-934 hsa-miR-935 hsa-miR-936 hsa-miR-937-5p hsa-miR-939-3p hsa-miR-939-5p hsa-miR-940 hsa-miR-941 hsa-miR-942-5p hsa-miR-943 hsa-miR-944 hsa-miR-95-3p hsa-miR-95-5p hsa-miR-9500 hsa-miR-96-3p hsa-miR-96-5p hsa-miR-98-3p hsa-miR-98-5p hsa-miR-99a-5p hsa-miR-99b-3p hsa-miR-99b-5p

microRNA set: Hippo signaling pathway
